Gene list: Congestive Heart Failure
Species: Homo sapiens
Database: Enrichr library MAGMA Drugs and Diseases
Set type: genes mapped to variants associated with a trait
Resource: https://github.com/nybell/drugsets/tree/main/DATA/GENESETS

Genes (19):
- AOC1 (amine oxidase copper containing 1)
- ASIC1 (acid sensing ion channel subunit 1)
- ASIC2 (acid sensing ion channel subunit 2)
- ASIC3 (acid sensing ion channel subunit 3)
- CYP4A11 (cytochrome P450 family 4 subfamily A member 11)
- EHMT2 (euchromatic histone lysine methyltransferase 2)
- HSD17B10 (hydroxysteroid 17-beta dehydrogenase 10)
- KCNJ5 (potassium inwardly rectifying channel subfamily J member 5)
- PKD2 (polycystin 2, transient receptor potential cation channel)
- PKD2L1 (polycystin 2 like 1, transient receptor potential cation channel)
- PLAU (plasminogen activator, urokinase)
- SCNN1A (sodium channel epithelial 1 subunit alpha)
- SCNN1B (sodium channel epithelial 1 subunit beta)
- SCNN1D (sodium channel epithelial 1 subunit delta)
- SCNN1G (sodium channel epithelial 1 subunit gamma)
- SLC9A1 (solute carrier family 9 member A1)
- SLC9A5 (solute carrier family 9 member A5)
- TRPC7 (transient receptor potential cation channel subfamily C member 7)
- TRPV2 (transient receptor potential cation channel subfamily V member 2)
